Disease: autosomal recessive spinocerebellar ataxia 14
Species: Homo sapiens
Database: Alliance of Genome Resources disease annotations
Description: An autosomal recessive cerebellar ataxia that is characterized by delayed psychomotor development, severe early-onset gait ataxia, eye movement abnormalities, cerebellar atrophy on brain imaging, and intellectual disability and that has material basis in homozygous mutation in the SPTBN2 gene on chromosome 11q13.
Identifier: DOID:0080058
Synonyms: autosomal recessive cerebellar ataxia, spectrin-associated, 1; SCAR14; SPARCA1; spinocerebellar ataxia, SPTBN2-related
Parent terms: is a autosomal recessive cerebellar ataxia
Evidence codes: IAGP association of genotype and phenotype

Associated genes (1):
- SPTBN2 (spectrin beta, non-erythrocytic 2): implicated, IAGP
